# positive regulation of meiosis I (GO:0060903)

Organism: Caenorhabditis elegans
Source: WormEnrichr library GO Biological Process GeneRIF Predicted zscore
Set type: genes predicted for the term from their co-expression with genes already linked to it

Genes (200):
acs-13 ani-2 apx-1 bath-19 C06A1.4 C08F8.3 C14B1.7 C14C11.2 C16C10.1 C27C12.3 C27D9.1 C50B6.3 C50E3.5 cbd-1 cdc-25.1 cdc-48.1 cdt-2 ced-3 cey-2 cgh-1 chl-1 chs-1 cin-4 clk-2 cpar-1
cpb-1 cpb-3 cpg-1 cpg-4 cye-1 D1044.6 daz-1 deps-1 dgtr-1 dna-2 duo-1 ect-2 egg-1 egg-2 egg-3 egg-4 egg-5 egg-6 ekl-7 elli-1 F19B10.5 F30F8.1 F31F6.1 F31F6.2 F31F6.3
F45F2.10 F54D11.3 F54D5.9 F54E12.2 F55A11.7 F55G1.6 F56C9.6 gfat-1 gfat-2 gla-3 gld-3 gld-4 glh-2 gln-5 glp-1 gls-1 gpd-1 gtbp-1 H04D03.2 H05L14.2 herd-1 hmg-12 hpo-40 hrde-1 ima-2
inpp-4B ints-2 inx-22 K09E3.7 K11H3.4 K11H3.8 K12D12.5 kca-1 kin-4 klp-15 klp-16 klp-19 larp-5 lotr-1 M01F1.8 maph-1.2 mbtr-1 meg-2 memi-1 memi-2 memi-3 mex-1 mex-5 mina-1 mip-1
mip-2 mre-11 mrp-4 mrp-7 msh-6 nefr-1 nemp-1 nos-1 nos-3 npp-14 npp-16 npp-7 npp-9 nse-1 ntl-2.2 oma-2 oops-1 orc-1 par-3 parp-1 perm-1 pgap-1 pid-5 plk-2 plk-3
pold-1 prg-1 puf-10 puf-11 puf-3 puf-5 puf-6 puf-7 puf-8 pup-2 R05H10.3 R06C7.2 R07B7.2 R119.1 rad-54.L rcor-1 rga-3 rme-2 rmh-1 rnp-8 rpn-1 rpn-2 rpn-5 rsa-2 rtel-1
samp-1 sep-1 snpc-1.2 spd-2 spn-4 sqv-5 such-1 sumv-1 sun-1 sup-17 syp-5 T05F1.2 T07C4.3 T10C6.7 T11G6.5 T12C9.7 T13F2.6 T19B4.5 T24D1.3 tbc-2 tpxl-1 trcs-2 uba-1 usip-1 W03C9.2
W05F2.6 W06B4.1 wago-1 wago-4 wdr-5.3 wee-1.3 wrn-1 xnd-1 xpc-1 xpf-1 Y14H12B.2 Y18D10A.11 Y41D4B.4 Y43E12A.3 Y53C12A.11 Y53F4B.9 Y56A3A.16 Y57A10A.31 Y65A5A.2 ZC317.7 zif-1 zipt-7.1 ZK616.5 zwl-1 zyg-11
